GO term: AMPA glutamate receptor clustering
Species: Danio rerio
Database: Gene Ontology annotations
Description: The glutamate receptor clustering process in which alpha-amino-3-hydroxy-5-methyl-4-isoxazole propionate (AMPA) receptors are localized to distinct domains in the cell membrane.
Identifier: GO:0097113
Synonyms: alpha-amino-3-hydroxy-5-methyl-4-isoxazole propionate selective glutamate receptor clustering; AMPA receptor clustering
Parent terms: is a glutamate receptor clustering; part of postsynaptic membrane organization
Aspect: biological process
Evidence codes: IBA biological aspect of ancestor

Genes annotated directly (1):
- dlg4b (discs large MAGUK scaffold protein 4b): involved in, IBA
